Organism: Homo sapiens
Source: miEAA, miRTarBase mature

microRNAs (4):
- hsa-miR-124-3p
- hsa-miR-192-5p
- hsa-miR-215-5p
- hsa-miR-34a-5p

microRNA set: TRAIP
